# Tubocurarine

Organism: Homo sapiens
Source: Harmonizome dataset CTD Gene-Chemical Interactions
Set type: chemical
Association: gene-chemical associations by manual literature curation
Measurement: association by literature curation

Genes (22):
- ACHE (acetylcholinesterase (Yt blood group))
- CDK4 (cyclin dependent kinase 4)
- CHRNA1 (cholinergic receptor nicotinic alpha 1 subunit)
- CHRNA2 (cholinergic receptor nicotinic alpha 2 subunit)
- CHRNA3 (cholinergic receptor nicotinic alpha 3 subunit)
- CHRNA4 (cholinergic receptor nicotinic alpha 4 subunit)
- CHRNA7 (cholinergic receptor nicotinic alpha 7 subunit)
- CHRNB2 (cholinergic receptor nicotinic beta 2 subunit)
- CHRNB4 (cholinergic receptor nicotinic beta 4 subunit)
- CSF2 (colony stimulating factor 2)
- CXCL8 (C-X-C motif chemokine ligand 8)
- IL1B (interleukin 1 beta)
- KCNN1 (potassium calcium-activated channel subfamily N member 1)
- KCNN2 (potassium calcium-activated channel subfamily N member 2)
- MAPK1 (mitogen-activated protein kinase 1)
- MAPK3 (mitogen-activated protein kinase 3)
- MMP1 (matrix metallopeptidase 1)
- PLAU (plasminogen activator, urokinase)
- PTMA (prothymosin alpha)
- SPP1 (secreted phosphoprotein 1)
- XDH (xanthine dehydrogenase)
- ZACN (zinc activated ion channel)

Link: http://ctdbase.org/detail.go?type=chem&acc=D014403
